# hereditary sensory and autonomic neuropathy type 2A

Organism: Mus musculus
Source: Alliance of Genome Resources disease annotations
Evidence codes: IEA electronic annotation

A hereditary sensory and autonomic neuropathy type 2 characterized by progressive sensory neuropathy with onset in childhood that has material basis in homozygous or compound heterozygous mutation in the HSN2 isoform of the WNK1 gene on chromosome 12p13.

Associated genes (1):
- Wnk1 (WNK lysine deficient protein kinase 1): implicated via orthology, IEA based on WNK1 (Hsa)

Identifier: DOID:0070155
Synonyms: acroosteolysis, Giaccai type; hereditary sensory and autonomic neuropathy, type IIA; hereditary sensory neuropathy, type IIA; HSAN2A; HSAN IIA; HSN2A
Parent terms: is a hereditary sensory and autonomic neuropathy type 2
